Gene set: MP_ABNORMAL_PLACENTA_LABYRINTH_MORPHOLOGY
Species: Mus musculus
Database: MSigDB 2026.2.Mm, Mammalian Phenotype Ontology
Description: any structural anomaly of the placental layers where embryonic blood vessels are surrounded by trophoblast cells and maternal blood, and is the site where the exchange of nutrients and waste products occurs between the maternal and fetal circulation
Exact source: MP:0001716

Members (210):
Abca1, Adamts3, Adgrg6, Adm, Ago2, Akt1, Alg3, Alkbh1, Apela, Arap3, Arnt, Arpc1a, Asb4, Ascl2, Atf2, Atp11a, Baiap2, Bcas3, Bcl9l, Birc6, Bltp2, Braf, C3, Calcrl, Cbs,
Ccdc134, Ccdc8, Ccn1, Ccnc, Cdh1, Cdkn1c, Cdx2, Cert1, Cfap53, Chm, Chp1, Chtop, Cir1, Cited1, Colgalt1, Csde1, Csf2, Ctbp2, Cul4b, Cxadr, Cxxc4, Cxxc5, Ddx11, Ddx3x, Dlc1,
Dlk1, Dlx3, Dnajb6, Dph3, Dusp9, Egfr, Egln1, Elavl1, Emg1, Epcam, Erf, Erg, Ern1, Esrrb, Esx1, Etv2, Exoc3l2, Exoc3l4, Fbxl12, Fbxw8, Fgfr2, Fgfrl1, Fgg, Fosl1, Foxd3,
Fryl, Fubp1, Fzd5, Fzr1, G6pdx, Gab1, Gcm1, Gcn1, Ggnbp2, Gjb2, Gjb3, Gmeb2, Got2, Gpc3, Grb2, H13, Hand1, Hgf, Hoxa13, Hsd17b2, Hsf1, Hsp90ab1, Hus1, Il10, Il11ra1,
Inf2, Itgav, Itgb1, Itgb3, Itgb8, Kctd5, Kifbp, Lama5, Llgl2, Map2k1, Map3k3, Mapk1, Mapk14, Mapk7, Mecr, Med1, Med24, Met, Mir127, Mlst8, Mpi, Myc, Myh9, Naa10, Ncoa6,
Nek9, Nipbl, Nodal, Notch2, Nsdhl, Numb, Ovol2, Pak4, Palb2, Paxip1, Pbrm1, Pcgf6, Pdgfb, Pdgfrb, Peg10, Pgm1, Pgp, Pkd2, Plk2, Pnpla6, Ppard, Pparg, Ppox, Prdm1, Psph,
Ptp4a2, Qrich1, Raf1, Rb1, Rbpj, Rgcc, Rictor, Rpgrip1l, Rprd2, Rspo3, Rtl1, Rxra, Sav1, Sdc4, Senp1, Setd2, Setd5, Slc30a9, Slc34a2, Slc38a4, Slc8a1, Slk, Snx13, Socs3, Sp3,
Spint1, Ss18, Ssr2, Ssr3, Stk11, Stt3b, Syde1, Syna, Synb, Tal1, Tfap2c, Tgds, Tgfbr1, Tgif1, Tjp1, Tlk2, Tmed2, Traf2, Traf7, Trip12, Ttpa, Ube2l3, Ubp1, Ubr4, Urm1,
Usb1, Usp22, Vhl, Vps53, Wasf2, Wnk1, Wnt2, Xist, Zfp36l1, Zfp568
